# ZNF418 (zinc finger protein 418)

Organism: Homo sapiens
Source: ChEA3 tissue library, breast
Content: genes co-expressed with the factor in samples of this tissue

Co-expressed genes (300):
RP11-972P1.8 CTC-412M14.6 BCRP9 RP11-46I8.1 XXYAC-YR12DB5.1 AC005008.3 LELP1 BX682235.1 HTR3D MUPP IL6RP1 PRAMEF29P RP11-451O18.1 RP11-8L8.1 CTD-2017D15.1 OR5G1P COL11A2P1 HMGN2P19 RP11-671E7.1 RP13-228J13.10 RNPS1P1 ZNF749 OR9G3P WHRN TAAR4P
PRPF19P1 PAXBP1P1 MED15P3 ALOX12P1 BFSP2 SERPINA7P1 IGLC4 PRADC1P1 RP11-641A6.5 RP11-555H23.1 RP11-101B14.1 TULP3P1 NXF5 TREML5P OSTCP2 IGHV1OR21-1 ATP5PDP4 FRMD8P1 SEC14L2 ADGRF5P2 ZNF335 RP11-379P1.4 CXCR3 RP11-221H10.2 IFNA13
MTAPP1 RP11-109E12.4 DUTP4 NDUFB4P4 IGLV3-31 MTCO3P46 ZNF416 OR5M1 WNT10A FNBP1P1 RP1-229K20.8 KB-288A10.19 RP11-561B11.1 TRBV2 MTND4LP21 POLR2KP2 CIAO2AP1 RP11-330M2.3 RP11-406A20.5 METTL17 KRTAP4-7 NEUROD6 CTD-2564P9.3 GPR33 GRXCR1
KRT18P13 CYTH2 RPS26P21 FAM186A OR4S1 RP1-229K20.9 ZSCAN26 ZNF141 ARB2BP IQCF6 CBY2 CYCSP32 BPY2 BPY2B BPY2C DDTP1 AC073464.6 NOX3 ABRA GHRL CFL1P6 TRBV3-1 KCTD2 REEP1 BACH2
RP11-134K13.2 RP11-748H22.2 RP11-382N13.6 RP11-456A14.1 TRAV8-6 ZNF971P AC244489.1 RPS20P22 RPL12P44 USP17L1 TNPO1P1 ZNF606 NPIPA8 OR7E149P TMEM81 GZMOP RNF113A SUMO2P7 RTP5 LRWD1 ZNF417 RP11-727F15.14 ZNF134 RP11-627D16.2 RP11-338C15.2
SNX11 THUMPD3P1 CHRNB3 ODF2 OR2I1 RP1-305G21.1 RP11-12J10.3 MTND5P41 OR51A10P CDK13 PPY2P ZNF776 PCDHB19P RP11-420K14.3 ST13P18 ZNF552 RP11-23F23.3 LENEP STAT5B CLDN18 MARF1 ZNF772 NBPF25P NSFL1C UCMA
RP11-19G24.2 PRAMEF9 SUGP1 GAPDHP41 CST12P IFNL1 USP32P3 UBE2L4 THEMIS3P AC108039.3 DUXAP11 HORMAD2 TRIM53CP RPEP3 KIF21B RP13-685P2.8 ZNF587 PIWIL2 RP11-373E16.1 RBBP8P1 ZNF544 USP38 ZNF92P1Y WASF4P IFITM4P
SPATA12 WNK3 BOD1P1 FAM209B CNIH3 PPP4R1L TSHR ZNF831 LAIR2 RP11-113D19.9 OR5G4P ZNF84 RP11-393N4.2 EEF1A1P19 MUC22 SEC31B ANKZF1 RP11-68D16.2 TNRC18P3 RPL23AP60 RGPD4 C4orf50 ZNF260 RPL5P32 REXO1L6P
CTD-2331H12.8 ZNF329 VN1R2 RP11-434D12.1 OR12D2 ZBTB26 SELPLG USP29 RPL15P21 ZNF304 ZNF525 TAPT1 RP11-228O6.2 ARID2 ZNF12 RPL12P13 CRY2 ZNF561 SUMO1P2 OR52L2P AC006538.4 ATP6V1F XXBAC-BPGBPG24O18.1 CYTH1 RP11-16E23.4
XPC ZNF736 ERVK3-1 AC087499.5 WFIKKN1 ASZ1 REXO1L8P AQP12B ZNF451 RP11-599B13.6 ABBA01000934.1 RP11-325E5.4 CXCR6 AC112198.1 PRKCH MON2 ZNF160 ZNF587B TMEM232 CYP4F32P TRBV20-1 ZNF83 IL9R PPIAP33 RP11-809N8.6
TIGD7 MGA ZNF250 RFWD3 ZNF701 SNX19P3 MYEF2 PRAMEF13 CTDSPL2 RP1-47A17.1 ZNF419 CASP10 CTB-134H23.2 SPICE1 ZNF814 AC134915.1 ZNF8 ZNF155 RBM12B ZNF518A AP002381.2 RNF34 KRT18P31 SENP6 RPL7P60
DCAF12L1 BTAF1 SUDS3 ZNF433 FBXO25 MDM4 RP3-354N19.1 STRBP ZNF140 RP11-420K14.2 MED13L ARX RBM17P2 RP11-339A11.3 RP11-297L17.6 ZNF586 BRWD1 ZNF562 SIPA1L1 RP1-191J18.65 TOP3A SEMA6C RP11-32A1.2 PHC3 FAM111A
